Organism: Homo sapiens
Source: miEAA, miRPathDB GO Cellular component mature

microRNAs (1):
hsa-miR-93-5p

microRNA set: FHF complex
